GO term: N-acetylglucosamine deacetylase activity
Species: Gallus gallus
Database: Gene Ontology annotations
Description: Catalysis of the reaction: N-acetyl-D-glucosamine + H2O = D-glucosamine + acetate.
Identifier: GO:0050119
Parent terms: is a hydrolase activity, acting on carbon-nitrogen (but not peptide) bonds, in linear amides; is a deacetylase activity
Aspect: molecular function
Evidence codes: IEA electronic annotation

Genes annotated directly (3):
- NDST1 (N-deacetylase and N-sulfotransferase 1): enables, IEA
- NDST2 (N-deacetylase and N-sulfotransferase 2): enables, IEA
- NDST4 (N-deacetylase and N-sulfotransferase 4): enables, IEA
